Terrapene carolina: curated Gene Ontology annotations
Source: UniProt-GOA
Evidence codes: ISS sequence or structural similarity

mitochondrial inner membrane (cellular component, GO:0005743)
- MT-CYB (Cytochrome b): located in, ISS
